Disease: familial erythrocytosis 5
Species: Homo sapiens
Database: Rat Genome Database disease ontology annotations
Description: A primary polycythemia characterized by autosomal dominant inheritance that has material basis in heterozygous mutation in the EPO gene on chromosome 7q21.
Identifier: DOID:0080290
Synonyms: ECYT5
Parent terms: is a autosomal dominant disease; is a primary polycythemia
Evidence codes: IAGP association of genotype and phenotype

Genes annotated directly (1):
- EPO (erythropoietin): IAGP from ClinVar; IAGP from OMIM
